microRNA set: RNF11
Species: Mus musculus
Database: miEAA, miRTarBase mature

microRNAs (1):
mmu-miR-146a-5p
